GO term: leukotriene D4 biosynthetic process
Species: Gallus gallus
Database: Gene Ontology annotations
Description: The chemical reactions and pathways resulting in the formation of leukotriene D4.
Identifier: GO:1901750
Synonyms: leukotriene D4 anabolism; leukotriene D4 biosynthesis; leukotriene D4 formation; leukotriene D4 synthesis
Parent terms: is a leukotriene biosynthetic process; is a sulfur compound biosynthetic process; is a fatty acid derivative biosynthetic process
Aspect: biological process
Evidence codes: IBA biological aspect of ancestor

Genes annotated directly (1):
- GGT5 (gamma-glutamyltransferase 5): involved in, IBA
